PHF2-C Ab (PHF2)
Homo sapiens, Harmonizome dataset NURSA Protein Complexes

Set type: protein complex
Association: protein-protein complex associations by identification of protein in complex recovered using IP-MS
Measurement: protein complex by immuno-precipitation followed by mass spectrometry

Genes (283):
SEC16A, HSPD1, API5, RBBP4, CPAP, CHD6, TUBA1C, TAF6, DDX17, OSBPL10, PUM1, TUBA3E, ALDOA, HNRNPK, SMARCE1, NELFB, HSP90B1, YWHAB, ATXN10, TUBAL3, RUVBL1, EEF1A2, PHF8, SPAG5, RFC3,
DES, HSPA8, DCTN1, CEP170, COG4, OXSR1, AASDHPPT, ETS2, EIF3F, EIF4G1, DDX5, HSPB1, CHD4, IPO9, NACA, MARK2, BIN2, PDXDC1, PCBP3, HSPA1L, SMC3, MTA2, ITGA6, DMAP1, MTCL2,
UBA1, HSP90AB1, FKBP15, RPS3, DUSP9, IPO5, COPB1, STAT5B, HSPA5, PHF2, CCT3, KDM5B, SETD1A, ARHGEF12, ARHGEF1, GPN1, VTI1B, RFC5, NCAPG, RFC2, FANCI, ACTG2, TUBB6, NCAPD3, VPS52,
SHOC2, VIM, RANGAP1, C4B, NUP93, CLASP2, SFPQ, MAP2K1, SYMPK, RIN1, CSE1L, EIF4A1, WIPF1, GAPDH, LMNA, WAPL, CCT6A, LMO7, CKAP5, GMPS, SMC1A, TRPC4, PPP2R1B, ARFGAP2, CTNND1,
DDX46, NUDC, CHD5, SCAF8, CAPG, PHGDH, CCT2, HSPA6, PNO1, ZC3H11A, PTBP1, SMC4, KIF23, GAPVD1, PUF60, SAMHD1, DSP, MAD1L1, CUL4A, VPS50, LDHA, ENO1, CD2AP, DYNC1H1, CHTF18,
FEN1, MAP2K2, XAB2, KPNB1, RAVER1, ZNF624, COPG1, KIF2C, GTF2I, ARCN1, NF1, IQGAP1, DNM3, HDLBP, TANGO6, DIAPH1, PSME3, CNOT11, MRE11, CNOT3, TLN1, MYH9, RACGAP1, SRP54, NIBAN2,
FASN, CUL4B, RAD50, GCN1, CAND1, U2AF1, RPLP0, ROCK2, PDCD6IP, SMARCA4, USO1, NCKAP5L, PCBP1, NUMA1, HCFC1, NACC1, NELFA, POLR3E, SMC2, OSBPL9, ARHGEF2, PATL1, TNPO1, PLOD3, TUBA4A,
XRCC6, IPO7, RUVBL2, EHD4, RPS6KA4, CCT4, BAG6, DNM1L, NOLC1, XPOT, WIZ, RIF1, GIGYF2, TRIM28, PLIN3, MAGED2, RPA1, FOXM1, HSP90AA1, DYNC1LI2, PDS5A, TUBB2A, EHD1, KPNA1, GTF3C1,
RBBP7, CNOT2, YWHAE, CCT8, COPS4, GRB10, FAM241A, TRIM21, TUBB4B, WEE1, TRIP13, TUBB7P, CNOT7, CHD8, PSMC5, YWHAQ, MAP2K7, EFHD2, DNM2, MYH11, OSBPL11, TUBB, DDX39A, NPM1, ZSWIM8,
HUWE1, SCRIB, MTHFD1, DIAPH3, UBA52, WRNIP1, ACTG1, RFC4, CCT7, CCT5, YWHAZ, ANXA7, ATP6V1H, ANLN, ANXA2, YWHAG, CAPNS1, CCAR2, PARP1, NCAPD2, DDX3Y, HELLS, MATR3, ELF2, RANBP6,
XPO1, EIF4A3, EHBP1L1, PRMT5, DCD, ARHGAP1, ARHGEF17, NDRG1, INO80, EXOC4, DDX6, ZBTB24, ERC1, HSPA1B, KIF11, KLB, SMARCAD1, UBA5, HDAC1, RPA2, RXRA, NUP205, PCBP2, ZC3HAV1L, SEPTIN9,
CNOT1, EEF1A1, AHNAK, HSPA2, EIF4A2, PURB, CLASP1, AHSA1
